protein maturation by copper ion transfer (GO:0015680)
Homo sapiens, miEAA, GO Annotations indirect mature

microRNAs (77):
- hsa-miR-10a-5p
- hsa-miR-10b-5p
- hsa-miR-122-3p
- hsa-miR-122-5p
- hsa-miR-1267
- hsa-miR-1270
- hsa-miR-129-5p
- hsa-miR-1292-3p
- hsa-miR-1303
- hsa-miR-1307-3p
- hsa-miR-143-5p
- hsa-miR-150-5p
- hsa-miR-193b-5p
- hsa-miR-2276-3p
- hsa-miR-3135b
- hsa-miR-3149
- hsa-miR-3199
- hsa-miR-3613-3p
- hsa-miR-3620-3p
- hsa-miR-3622a-5p
- hsa-miR-3652
- hsa-miR-365a-5p
- hsa-miR-365b-5p
- hsa-miR-367-5p
- hsa-miR-371a-5p
- hsa-miR-371b-5p
- hsa-miR-372-5p
- hsa-miR-373-5p
- hsa-miR-411-5p
- hsa-miR-4269
- hsa-miR-4282
- hsa-miR-4284
- hsa-miR-4423-5p
- hsa-miR-4430
- hsa-miR-4438
- hsa-miR-4531
- hsa-miR-4638-5p
- hsa-miR-4662a-5p
- hsa-miR-4676-5p
- hsa-miR-4731-5p
- hsa-miR-4740-3p
- hsa-miR-483-5p
- hsa-miR-484
- hsa-miR-504-3p
- hsa-miR-5089-5p
- hsa-miR-512-3p
- hsa-miR-5589-5p
- hsa-miR-5693
- hsa-miR-5698
- hsa-miR-575
- hsa-miR-582-3p
- hsa-miR-593-5p
- hsa-miR-597-5p
- hsa-miR-616-5p
- hsa-miR-619-5p
- hsa-miR-620
- hsa-miR-6499-3p
- hsa-miR-6501-5p
- hsa-miR-6504-3p
- hsa-miR-6506-5p
- hsa-miR-6715b-5p
- hsa-miR-6741-3p
- hsa-miR-6747-3p
- hsa-miR-6778-3p
- hsa-miR-6802-3p
- hsa-miR-6807-5p
- hsa-miR-6812-3p
- hsa-miR-6814-5p
- hsa-miR-6832-5p
- hsa-miR-6858-3p
- hsa-miR-6865-3p
- hsa-miR-7151-3p
- hsa-miR-744-3p
- hsa-miR-767-5p
- hsa-miR-7850-5p
- hsa-miR-8052
- hsa-miR-891a-3p
